Organism: Homo sapiens
Source: Probes & Drugs

Targets (4):
- HSP90AA1 (heat shock protein 90 alpha family class A member 1): inhibitor; biochemical pActivity 8.52; cellular pActivity 8.52
- HSP90AB1 (heat shock protein 90 alpha family class B member 1): biochemical pActivity 7.52; cellular pActivity 8.4
- HSP90B1 (heat shock protein 90 beta family member 1): biochemical pActivity 6.43
- TRAP1 (TNF receptor associated protein 1): biochemical pActivity 5.92

Compound: SNX0723
